Alimemazine H1-Antihistamine Action
Rattus norvegicus, SMPDB, Enrichment Map gene sets

Identifier: SMP0059689
Note: members projected from human orthologs

Genes (7):
- Gnaq (G protein subunit alpha q)
- Gnb1 (G protein subunit beta 1)
- Hrh1 (histamine receptor H 1)
- Itpr1 (inositol 1,4,5-trisphosphate receptor, type 1)
- Nfkb1 (nuclear factor kappa B subunit 1)
- Plcb1 (phospholipase C beta 1)
- Prkcb (protein kinase C, beta)
